Flucloxacillin
Homo sapiens, Probes & Drugs

Targets (9):
- ABCB11 (ATP binding cassette subfamily B member 11): biochemical pActivity 4.3
- DACA: inhibitor; drug target
- DACB: inhibitor; drug target
- DACC: inhibitor; drug target
- FTSI: inhibitor; drug target
- MRCA: inhibitor; drug target
- MRCB: inhibitor; drug target
- MRDA: inhibitor; drug target
- PBPA: inhibitor
